# parasympathetic ganglion

Organism: Mus musculus
Source: Alliance of Genome Resources curated wild-type expression
Aspect: anatomical structure

Genes expressed here (19):
- App (amyloid beta precursor protein): (TS21, immunohistochemistry) PMID:8207383
- Ascc1 (activating signal cointegrator 1 complex subunit 1): (TS25, RNA in situ) PMID:26924529
- Casp3 (caspase 3): (TS27, immunohistochemistry) PMID:17355878; (TS24, immunohistochemistry) PMID:17355878; 2 more
- Elavl4 (ELAV like RNA binding protein 4): (TS25, immunohistochemistry) PMID:25968320
- Ephb2 (Eph receptor B2): (TS20, immunohistochemistry) PMID:8134103
- Gap43 (growth associated protein 43): (TS21, immunohistochemistry) PMID:12106019; (TS21, RNA in situ) PMID:12106019
- Gfra3 (glial cell line derived neurotrophic factor family receptor alpha 3): (TS27, RNA in situ) PMID:33305192
- Gtf2ird1 (general transcription factor II I repeat domain-containing 1): (TS28, knock-in reporter) PMID:17239664
- Lgi4 (leucine-rich repeat LGI family, member 4): (TS27, knock-in reporter) PMID:21068328
- Nr2c2 (nuclear receptor subfamily 2, group C, member 2): (TS23, RNA in situ) PMID:9694834
- Patz1 (POZ (BTB) and AT hook containing zinc finger 1): (TS20, RNA in situ) PMID:22886576
- Phox2b (paired-like homeobox 2b): (TS25, immunohistochemistry) PMID:17355878
- Ret (ret proto-oncogene): (TS27, RNA in situ) PMID:33305192
- Rgs4 (regulator of G-protein signaling 4): (TS22, RNA in situ) PMID:14627646; (TS21, RNA in situ) PMID:14627646
- Sncg (synuclein, gamma): (TS28, RNA in situ) PMID:9801372
- Tlx2 (T cell leukemia, homeobox 2): (TS28, RNA in situ) PMID:9176491
- Trip4 (thyroid hormone receptor interactor 4): (TS25, RNA in situ) PMID:26924529
- Uchl1 (ubiquitin carboxy-terminal hydrolase L1): (TS28, immunohistochemistry) PMID:25968320; (TS24, immunohistochemistry) PMID:17355878; 3 more
- Vip (vasoactive intestinal polypeptide): (TS24, RNA in situ) PMID:8627335

Further genes annotated to more specific terms (11):
Plxna4, Gfra2, Sox10, Isl1, Brpf1, Hmx3, Dbh, Plxna3, Hmx2, Pax6, Phox2a

Identifier: EMAPA:32813
Parent terms: is a autonomic ganglion; part of parasympathetic nervous system
Child terms with annotated genes: ciliary ganglion (5); otic ganglion (7); sphenopalatine ganglion (7); submandibular ganglion (9); paracardiac ganglion (4); cardiac ganglion (1); sublingual ganglion (3)
